# TP73

Organism: Homo sapiens
Source: miEAA, miRTarBase mature

microRNAs (14):
hsa-miR-1180-5p, hsa-miR-193a-5p, hsa-miR-205-5p, hsa-miR-320a-3p, hsa-miR-320b, hsa-miR-320c, hsa-miR-320d, hsa-miR-34a-5p, hsa-miR-3613-3p, hsa-miR-4429, hsa-miR-4668-5p, hsa-miR-4750-3p, hsa-miR-548at-5p, hsa-miR-7114-3p
